# nucleotide metabolic process

Organism: Candida dubliniensis CD36
Source: Gene Ontology annotations
Aspect: biological process
Evidence codes: IEA electronic annotation

The chemical reactions and pathways involving a nucleotide, a nucleoside that is esterified with (ortho)phosphate or an oligophosphate at any hydroxyl group on the glycose moiety; may be mono-, di- or triphosphate; this definition includes cyclic nucleotides (nucleoside cyclic phosphates).

Genes annotated directly (2):
- APA2 (bifunctional AP-4-A phosphorylase/ADP sulfurylase): acts upstream of or within, IEA
- ISN1 (IMP 5'-nucleotidase): acts upstream of or within, IEA

Further genes annotated to more specific terms (47):
- ADE6 (phosphoribosylformylglycinamidine synthase)
- CD36_86130 (HIT family protein)
- CYR1 (adenylate cyclase)
- CD36_86040 (NADH/NAD(+) kinase)
- CD36_18110 (AMP deaminase)
- PRS5 (ribose phosphate diphosphokinase subunit)
- GLK4 (Glk4p)
- URA1 (dihydroorotate dehydrogenase)
- DUT1 (bifunctional dITP/dUTP diphosphatase)
- TPI1 (triose-phosphate isomerase)
- ADE13 (adenylosuccinase)
- RNR21 (ribonucleotide-diphosphate reductase subunit)
- URA6 (bifunctional uridylate/adenylate kinase)
- PRS1 (ribose phosphate diphosphokinase subunit)
- CD36_08000 (kynureninase)
- CD36_50290 (ribose phosphate diphosphokinase subunit)
- URA3 (orotidine-5'-phosphate decarboxylase)
- GND1 (phosphogluconate dehydrogenase (decarboxylating))
- ATP1 (F1F0 ATP synthase subunit alpha)
- CD36_18990 (gluconokinase)
- ATP2 (F1F0 ATP synthase subunit beta)
- CD36_24710 (uncharacterized protein)
- CD36_24040 (uncharacterized protein)
- NPT1 (nicotinate phosphoribosyltransferase)
- GUK1 (guanylate kinase)
- CDC19 (pyruvate kinase)
- YNK1 (nucleoside diphosphate kinase)
- ADE2 (phosphoribosylaminoimidazole carboxylase)
- IMH3 (IMP dehydrogenase)
- ADE17 (bifunctional phosphoribosylaminoimidazolecarboxamide formyltransferase/IMP cyclohydrolase)
- GPM2 (Gpm2p)
- PDE1 (3',5'-cyclic-nucleotide phosphodiesterase PDE1)
- ADE5,7 (bifunctional aminoimidazole ribotide synthase/glycinamide ribotide synthase)
- ADE12 (adenylosuccinate synthase)
- SOL3 (6-phosphogluconolactonase)
- CD36_07360 (nicotinate-nucleotide diphosphorylase (carboxylating))
- URA7 (CTP synthase)
- ADE1 (phosphoribosylaminoimidazolesuccinocarboxamide synthase)
- APT1 (adenine phosphoribosyltransferase)
- CD36_12310 (nicotinamide-nucleotide adenylyltransferase)
- CD36_52040 (polyphosphatase)
- POS5 (NADH kinase)
- CD36_63930 (uncharacterized protein)
- RNR1 (ribonucleotide-diphosphate reductase subunit)
- CD36_41710 (ribose phosphate diphosphokinase subunit)
- VMA2 (H(+)-transporting V1 sector ATPase subunit B)
- RKI1 (ribose-5-phosphate isomerase)

Identifier: GO:0009117
Synonyms: nucleotide metabolism
Parent terms: is a nucleoside phosphate metabolic process
Child terms with annotated genes: purine nucleotide metabolic process (34); pyrimidine nucleotide metabolic process (8); nucleotide biosynthetic process (29); nucleotide catabolic process (10); cyclic nucleotide metabolic process (2); ribonucleotide metabolic process (27); 2'-deoxyribonucleotide metabolic process (3); diadenosine polyphosphate metabolic process (2); nicotinamide nucleotide metabolic process (15)
